nuclear telomere cap complex
Canis lupus familiaris, Gene Ontology annotations

A complex of DNA and protein located at the end of a linear chromosome in the nucleus that protects and stabilizes a linear chromosome.

Identifier: GO:0000783
Parent terms: is a telomere cap complex; is a nuclear protein-containing complex
Child terms with annotated genes: shelterin complex (6); CST complex (3)
Aspect: cellular component
Evidence codes: IBA biological aspect of ancestor; IEA electronic annotation

Genes annotated directly (2):
- POT1 (protection of telomeres 1): part of, IBA; IEA
- TERF1 (telomeric repeat binding factor 1): part of, IBA; IEA

Genes annotated directly: part of, IEA (4):
ACD, TERF2, TERF2IP, TINF2

Further genes annotated to more specific terms (4):
- CTC1 (CST telomere replication complex component 1)
- STN1 (STN1 subunit of CST complex)
- TEN1 (TEN1 subunit of CST complex)
- TERB1 (telomere repeat binding bouquet formation protein 1)
